H3K4me3_Brain Cingulate Gyrus (part 2 of 2)
Homo sapiens, Harmonizome dataset Roadmap Epigenomics Histone Modification Site Profiles

Set type: histone modification site profile
Association: gene-histone modification site profile associations by modification of histone near gene in cell or tissue
Measurement: histone DNA-binding by ChIP-seq

Genes, continued:
CDRT15P3, AKAP9, CIDEA, CCNB1, GNA15, POLR3E, TBC1D22A, POPDC3, METTL22, WNT3, ZNF17, RIC8A, ICE1, TMEM138, ANKRD44, SCAMP1, SHISA2, GRPEL1, HSD3B7, FDXACB1, MIR4683, PAXIP1, SPAG6, RAD1, KAT7,
TPX2, ARFGEF2, BOLL, STRIP2, SHISA5, AGO3, XKR8, PGM1, CUL7, COPS7A, NFKBIZ, GLIPR2, ARID4A, C1orf52, ARL6IP1, LRRC40, NOL9, NMB, PPP6R2, SCN5A, CNEP1R1, NOG, POP7, BNC2, IRF6,
CACTIN-AS1, SCGB3A1, EIF3D, EBP, KCTD15, TSGA10, C3orf80, MICAL3, ZNF221, MIXL1, TBCEL, FOXRED1, LOC100288846, LRGUK, PTPN3, FUZ, ETF1, MDM2, NEURL1, ARFIP2, SPAG17, LOC100190940, SPIDR, DENND6A, MOGAT1,
PTF1A, PDE3A, MPP3, SGTB, ICAM1, POLA1, PMS2P5, ABCA11P, SELENON, ZCCHC10, MTNR1A, C11orf91, FHOD1, GPN3, GFPT1, H4C3, ERBB2, SLC6A11, REV1, LRRC49, SLC27A1, ABCA5, RHOT1, RTL8A, GNPNAT1,
SLC35G2, TIGD3, SLC25A6, SLC2A10, CEP57, TRMT1L, ABHD11, VRK2, C1QL1, MOSPD1, TIMM44, LZIC, ACOX2, MBTPS1, FAM161B, LRRC10B, FRZB, YPEL1, TNFAIP8, BCAP31, ZNF446, NHEJ1, PLPBP, LPXN, LMAN2L,
CDK5RAP1, CARD10, POMC, STK11IP, ERCC6L2, UBTD1, FAM3C, SLC25A10, PLAT, COL19A1, NICOL1, CD99P1, SPAG7, PRR13, SWT1, ATXN7L2, GPX3, SLC22A4, PART1, ATP13A2, WARS1, PIGB, SEPTIN8, ZBTB8B, INTU,
GALNT12, SSU72, NFYA, ZFYVE1, TMEM14B, THSD1P1, KLHL12, ERCC6L2-AS1, MECR, PDE1C, NUP107, RGS5, OR2T4, AUNIP, PRPF4, LOC220729, ZNF382, LHFPL4, THNSL1, GPR107, PPHLN1, ZNF214, COQ6, CDK10, ICAM5,
IL13RA2, RAD9A, UQCR10, GLRX5, TRPA1, TMEM209, SMARCAL1, PBRM1, DNAJC4, NDUFS5, CWC22, C8orf48, SCNM1, ZNF425, MTHFSD, TTC16, SURF2, ZBTB35, MICU2, GOLGA2, CMTM8, SSH1, TMEM147, OCRL, EPHA6,
EBF4, PRKACB, EIF4E3, HTR7P1, SGF29, PDE7A, OSTF1, PCSK9, MIR4441, GFUS, CFAP36, ZNF853, AHSA1, ZNF358, COG8, PARP4, DNPH1, ZNF670-ZNF695, SMPDL3B, GCH1, H2AC11, TMEM234, GPR27, ZDHHC6, PAPOLB,
AKR1E2, CRAT, FOS, LOC100506083, MIR4453HG, THEM6, RPAIN, DENND2C, SP140L, OASL, MRRF, MRPL45, IRGQ, SQSTM1, PISD, CFAP46, POLR2J4, ERO1B, ERCC4, RPUSD3, EPHA3, PPIL1, ANKRD28, PLEKHA3, PIR,
ZNF610, SCFD2, STK32B, DPY19L3, LAMB2, CHURC1, CDKN2B-AS1, ROR2, CCDC43, IDH3B, PSMA2, PDCD5, CAVIN3, ABCC3, HOTTIP, PSMD3, SLC35D3, PAN2, PCNT, LOC100499484, TMEM237, NEK3, FCF1, JMJD7, OCIAD2,
VPS33A, ELAVL4, CPNE5, ZNF594, CA8, TOR3A, LRR1, GTSE1, CYBA, DRG1, ZNF321P, COQ2, SH3KBP1, DNAJC27, HMCN1, LRRC59, TM9SF3, IGFBP1, STK26, SAP30, HROB, SPIRE2, DGKK, ARPC1B, ZNF548,
HLX, CNPY4, INO80, BORCS8-MEF2B, SLC10A3, GTF2H1, NEBL, MRPS21, DUSP8, TSNAX, LOC150935, SPDYA, FERD3L, FICD, TSPAN14, SSBP4, ZNF43, MTRFR, MIB2, BRCC3, H3C11, PITRM1, GTF2H2C_2, MEI1, MED7,
ZNF584, FAM229B, AP3B1, MESP2, GLP1R, RPL39L, VMA22, SEMA4B, ZNF833P, TMEM143, WASHC4, TXNDC16, HNRNPA1L2, GON7, ARL6IP6, NIT2, FANCF, TP53TG1, WRN, LOC100288842, SNORD64, GATD1, SEC13, PABPC3, YIPF2,
FCSK, ZFP41, C11ORF48, TFB1M, AKR7A3, CLEC3B, TMEM222, IL17D, CTNNBL1, LIG1, VPS11, TAPBPL, NDUFA10, ZNF34, NPR2, SLC25A40, C14orf93, CDKL2, RPSA2, CEP43, HGF, PDCD11, DHX8, WDR89, ALKBH4,
ZNF256, ZNF749, SPDL1, ZYG11A, ALG8, RPS7, PRC1, RPL39, PRPS1, HOXC10, LVRN, ZSWIM3, SYDE1, ZNF445, LRRC17, STMP1, SLC33A2, TRIM45, YIF1B, ATG16L2, DOLPP1, SERP2, RIC3, AURKB, LOC728392,
FAM20A, MIR3180-4, PCDHA6, RRP7A, LRRC75B, STYX, CRPPA, ZNF26, TMEM183A, CCDC74B, MIR1539, PSMD4, SIRT5, EIF4H, WDR48, LRRK1, APBB3, RUSC2, RASSF3, DUOX1, ZNF793, MIS18BP1, ABCG4, AURKAIP1, ANKRD27,
NWD2, KCNE3, MYO1D, FCHSD1, RPS2P32, WWC3, GPBP1L1, CENPP, EIF3B, DERL2, APPL1, SLC38A9, TIPRL, PCOLCE2, RASA4CP, SUPV3L1, ING2, C4orf46, RFT1, PREP, ACBD5, ZNF546, SNORD46, CRYBB2P1, ARHGDIA,
PMEL, PLEKHM1P1, PI4KB, DCXR, FBXL19-AS1, WAPL, DNPEP, DCLRE1B, CMC4, SFXN4, DOCK2, CALCOCO1, FAM91A1, NHSL2, OR2L13, CCDC38, SULT1C4, B9D2, LRBA, ZNF763, TNFAIP3, LIPT2, ORC5, XBP1, ANKRD18B,
TXLNG, RUNDC1, XK, TRIM32, GPD1L, SRP54, LYN, PUDP, SLC9C2, PLEKHF1, SPPL2A, DUSP18, TPD52, EN2, PTCHD1, LINC01816, DDX52, POM121L2, GGA1, STRIP1, ZNF583, SNX24, RFX1, ANXA7, KMT5A,
CLSPN, ZNF717, YME1L1, LOC100129518, NDUFB11, ANKEF1, CLDN23, PROSER2, CYB5D1, DHRS12, TRAM2, MSANTD2, PSMG3, PITPNB, SLC35F2, CD99L2, NLRP1, MORN2, PLCD4, APOBEC3B, LAMB1, MIR4449, NUP58, SOWAHC, MYLK,
TYK2, LYPD6B, LOC100507501, TLCD2, C19orf73, OPN4, PHB1, ELAC1, CCDC175, EEF1DP3, MRPS26, GLYATL1, DDX20, LARP6, ZNF674, ZNF491, SACK1B, BAG5, B3GNT7, SCTR, PLD3, COX5B, SHOC2, STX16, CENPE,
NCK1, KRABD1, PIGP, INTS5, TSPAN19, PLCD1, SLC9A3-OT1, STAM, C9orf40, FLJ36777, GRK4, HAS2, RIT2, SUGT1, CNTN5, ANKRD40, RPGRIP1L, STX8, ABCD3, LINS1, ZNF589, UROS, CCDC152, STX2, BLTP2,
ARHGAP5-AS1, CUEDC2, HSF1, LOC100288069, C2CD4C, VPS35L, NPY5R, C5orf22, LOC100506990, PEAK1, FOXA1, CFAP65, DDX55, MRPS17, CYB5R1, SNORD101, ZNF502, SF3B3, C1RL, UBXN10, CCDC185, CCDC28A, LINGO3, XRCC2, KATNAL2,
SNED1, NOD1, LLGL2, EXOSC5, AKR1A1, SOD2, CIT, CEP290, COPS6, ASCC2, KREMEN2, CCDC28B, RSPH3, IRAK1BP1, TMEM186, NOP9, USP43, KIF23, LIN7B, KLHL26, SLC35B4, EXOSC9, TOP1MT, DHX57, EPB41,
LEO1, DYNC1H1, SEC23IP, NR1H3, FBLN7, MIR423, S100A4, FETUB, CSTPP1, HNRNPD, ZNF843, RELL1, FAM201A, APOE, PANK4, NOL11, TONSL, PHOSPHO1, EGR3, RBM20, SLC35H1, PAF1, SLC25A51, RPUSD4, LOC100288181,
SNRNP40, LIN7C, ZKSCAN4, ISY1-RAB43, ALG6, H2AC8, TYW5, SHISAL2B, TTC8, WASHC5, SGO1, MCFD2, LINC02875, ESR2, FBXO47, ATG4A, VAMP5, ERVMER34-1, ASB1, NCOA7, CALR3, SVIL, CFAP300, IFT22, LINC00526,
CHP2, BCAS3, RHBDL3, KBTBD3, KCNS2, PDGFD, PCSK7, PKMYT1, MZT2A, IFT43, SAMD5, SNRNP25, ZNF333, NPAS1, LINC00189, CENPH, ITGB3, MYBL1, ZSCAN16, R3HDM4, EHHADH, DMGDH, BRD3OS, UQCRC1, GDAP1L1,
CWC15, MIR760, UQCRC2, CRIM1, KLHL34, RYK, GRB14, TMEM120B, YPEL5, ECH1, JRK, TTC23L, SYNC, APIP, USP48, TCERG1L, QRSL1, INTS7, LOC728819, IQCB1, RGR, ABTB1, GFRA3, ZNF99, ILF3,
ECHDC3, ZNF444, SUMF1, MPZL3, APBB2, ABHD12B, SMCHD1, ZDHHC7, CACTIN, CASTOR1, ISG15, BASP1-AS1, FCHO2, KCNH2, CERCAM, NDUFS6, MST1R, VMAC, BANF1, PTDSS1, SHISA8, PALB2, CFAP210, GNL3L, WBP2,
C1D, NFIC, PPP1R37, STX11, ZFP90, RSPO1, CCT6B, SCRIB, ZNF114, ZNF225, UFM1, CNTNAP2, COX15, KRT10-AS1, CXCL3, SFXN3, PRRG1, SLC26A2, UNC79, ALX4, NOL3, FRMPD1, SYCP1, RLN1, CENPF,
HIRA, ADGRD1, DNAJC28, SLC4A2, COX7A2, LOC100507140, SECTM1, TBK1, RHBDL1, SWI5, SIDT2, DRAM1, CECR7, SASS6, DCUN1D2, CUX1, FLT4, FMC1, STAT2, SLC26A4, CEP250, PDE4A, MORC2-AS1, ZBTB49, MINDY3,
JPT2, PLCE1, MTAP, LOC100130093, GLRA1, MKI67, SANBR, IRF2, HINFP, WDR19, ARPC4-TTLL3, MIR4767, IQGAP2, BRAP, TMSB15B, NEXN, DNAJC27-AS1, ZFPL1, PTCD2, NEURL4, LOC100134368, SHARPIN, USP18, FADS6, HPF1,
SNX7, CDC42SE1, HMGCL, VWA5B2, SCAMP3, CALCR, ZFR, WWOX, ASL, CENPN, MIR4651, PDIA4, DNAAF8, STEAP2, SHPK, IGSF1, CHD9, FAM24B-CUZD1, PDIK1L, CLIP3, SCYL2, PSD4, NABP1, PYCARD, RGS9BP,
MYL6B, TMEM141, VPS4A, BUB1B, TOMM5, ERGIC2, CCZ1B, RAD54B, ST8SIA6, DYRK3, SH2B1, AASDH, MKKS, BICRAL, GPALPP1, PIERCE1, LOC643387, ZNF77, G0S2, SETBP1, ATPAF2, SUPT4H1, H2BC10, BCRP2, RASGRP1,
PVALEF, SLC32A1, NEMP2, ATF5, COPZ1, ADGRV1, RBKS, TANC1, TPI1P2, UBXN2A, ACHE, HEATR6, RNLS, CYB5D2, CLYBL, TENT5B, GART, DPY19L4, DPCD, TRAK2, EXOG, CNOT7, RPL17, NAA40, FBXO21,
LDAF1, ZNF611, HARS1, MTFR1, SLC18B1, DYDC2, SNX29, TBL2, CREB1, SLC7A10, VAV2, COX10, CEP162, NUP88, SOD3, PIGM, TXNRD2, GOLGA1, FGF18, XKR9, H2AC15, LY75-CD302, GREM1, MRS2, DOT1L,
ZDHHC16, BTBD10, SNORD26, PI4K2B, ZNF273, NOL6, FBXL21P, CYRIB, LINC00310, MRPL47, EEF1D, ZFAND2B, ZNF223, RBM41, SERPINB8, PPCS, HAPLN3, ANKRD26, RALBP1, ZXDA, KLHL22, RIMOC1, SNHG1, SLC22A6, DRC2,
IGF2BP2, NAT10, NOTO, SAP130, BARHL2, AP4B1, ZNF701, RBM48, TAF2, DPYS, SPTSSB, RPL7L1, NAT9, GABRA3, ARMC3, CDKL1, TAF1A, LOC283683, CTNNBIP1, FKBP11, HOXA11, SLC25A28, INTS12, ZKSCAN7, GPR6,
CDH2, BLOC1S2, RAB4B, DMAC1, CASP4, LINC00612, HYI, TOB2P1, SMYD4, TMEM126B, MBOAT1, WIF1, DCP2, NLRP3, RELB, TMTC3, PUS3, VGLL3, ADRM1, ZBED8, ISY1, LOC81691, ACTR8, MYO9A, FOXF1,
POLI, CHFR, PARS2, SRM, BORCS8, LARS1, TSPAN8, VMA21, ANXA3, APRT, ABCC4, EPHX2, KIF20A, ARPIN, DEPDC1, ERI1, RPL22, FLJ33534, SLC35E2A, HFM1, RAI14, NME1-NME2, CECR2, PYCR1, CTXN2,
AXIN1, SPATA31H1, MED14, SCMH1, OPA3, MRPS7, GCFC2, EIF2AK4, JAK3, STT3B, RFX6, ZNF142, PM20D1, TTC3, NKRF, PSME3IP1, STK33, MIRLET7I, KANK3, CYP4F24P, SPINK2, RPL32P3, USP14, ABCB4, PTGFR,
FBXO4, TRANK1, C16orf46, DIS3L2, MYH7B, RFTN1, GPC2, LRAT, PEPD, LSM3, TUBE1, LINC01558, USPL1, IKBKB, PPL, STIL, SCYL1, CHN1, ATP1B3, OSCP1, SHISAL2A, GPR152, YIPF4, CDC20, RAB2B,
LRRC46, LOC400940, E2F2, OSBPL6, PTCD1, ASB7, PRKCI, CNTN6, TIMM23, DNAH9, ZNF224, BLVRA, KCNS3, MIR124-3, WDR49, SPR, KCNJ8, RDH10, IFT70A, MYBBP1A, TTC13, S100PBP, ANKRD20A5P, SNX5, RAP1GDS1,
ZNF774, C2orf42, GALK2, GOT1, DDX19A, NUDT16, TMCO1, HAUS4, SUCLA2, LSM1, IARS1, BPNT1, ATP6V1H, TNPO3, TMEM244, CEP131, TLR6, TMEM39A, NHSL3, DCPH1, PMPCB, LOC100507564, LIPT1, PHKG2, RASSF9,
TAF5L, ZNF267, DGCR5, TMEM8B, SUSD1, LY75, CCDC191, KLHDC9, ZNF440, HSPA4, KCNK5, SERTAD1, PPM1M, GRHL2, PERP, GPRC5A, CENPL, MYO15B, ZNF773, NPAT, METTL16, SLC15A3, PHF1, TMEM37, TTC28,
GADD45G, PRSS35, FBXO46, COPS2, LOC100506474, HSP90AA1, RBP4, FTCDNL1, SCAF11, TRIM14, DSCC1, CHMP2B, PLS1, COL4A5, SERINC4, LTBP2, CLPB, TRUB2, BLM, DHRS4, POLL, ADAMTSL1, SNHG10, STRADA, UBAP2L,
CDADC1, IGF1R, TSHZ1, COMMD10, GUCD1, WDR5B, PINX1, ISL1, GPAT4, ITCH, TSNARE1, CCDC13, TRMT10A, FAM185A, UBAC2-AS1, RALGPS1, GPR153, PIMREG, CENPO, PIGH, POLR3D, SVBP, DHH, FBXL9P, NGF,
TTLL9, MAPKAPK5-AS1, MRPL34, MZT1, CCNJL, PLAC9, GAPVD1, SPATC1L, NMU, CFAP61, PRXL2A, NSUN5, HLA-L, LOC399815, HYDIN, CT62, ATP5MC3, ACAA1, RNF170, MRPL30, ZDHHC8, FIRRM, TRNT1, TBC1D19, DCPS,
ATPSCKMT, PRRG3, ASB2, GDAP2, HECTD1, GAS2, RGN, ISLR2, PCDHB14, PGM5P2, LIMS1, RDH14, CDC14B, GINM1, SCNN1G, PGPEP1, RPS26, SACK1D, NUDT8, CARF, MRPL13, CISH, LOC100130950, RSPH4A, SEPTIN7P9,
PRDM10-DT, PPIE, SLC26A11, NUDT7, PWAR5, SUPT7L, MX1, DPP6, HADHA, MEOX2, ATOX1, LRRC61, SPON2, CNTROB, MICAL1, RELA, PREX2, MROH8, SART3, FANCG, IL27RA, PPIH, ZNF529, FAM110A, KLHDC4,
NOC3L, CCNG2, DCBLD2, CPSF3, FRS3, ETFRF1, MTMR8, RAD52, SUV39H2, NECAP1, MTMR12, SPATA4, RLN2, PNMT, WDR37, TCF25, PTOV1, GPX4, SUPT3H, ZNF260, ARHGEF7, CCZ1, CDC27, PEX11A, METTL17,
DCTN6, GOLGB1, YTHDF1, PPP2R2B, MAPKAP1, TTI2, TNFAIP6, B3GALNT1, WDSUB1, NME5, MTCP1, NSUN7, ASIC2, LOC643733, AP5Z1, MCF2L2, TIGD4, RPP40, TEPSIN, RHOD, EXPH5, CCDC15, CFAP74, MCHR2, EFHD1,
TUBD1, PNMA2, MRTFA, LOC100133091, TACR1, FAM156A, FKBP2, EXO1, USP13, IRF7, ELOVL3, ZC3H12A, PPP1R14B, CDT1, TPRKB, GCLC, MARK2P9, ATM, CEP41, SRCAP, DNMT1, KPNA6, ALDH6A1, SMIM15, MVK,
ZNF433, USE1, RAB3B, TCEANC, STAG3, PRPS2, LGMN, RAD51C, RPS2, LTAP1, IFT25, C12orf60, PNPT1, NPY2R, CCDC167, ALKBH3, PRELID1, TAS2R30, KIF6, ZNF579, LRRIQ1, LOC652276, HMGN2, SNRPE, EMB,
ELP1, LY86, AATF, AZGP1, ANKLE2, PRR29, CCDC169, MAGOHB, MYL12A, POMT1, MED29, MED18, SMPD2, ZNF250, DSG2, NOM1, SIM2, HERC4, CLCN5, TBX20, CISD2, SMG6, TNFRSF11A, SPICE1, PMVK,
SRSF9, MTR, ZKSCAN2, CCNP, DHPS, LYAR, NUDT12, ZGRF1, CIDECP1, PTRH2, TMEM87A, MTNAP1, OPHN1, RDM1, EIF3L, BST2, CFAP92, PLA2G4C, TOMM70, SERPINA1, LAD1, RPLP0, UBAC1, RBM45, GGPS1,
LOC389033, MIR2276, INPP4B, RPUSD1, PASK, EBPL, RAD51AP1, SEC24C, BPHL, UCP1, VAMP4, ZDHHC15, ZNF624, ENTREP2, PRICKLE1, AKR1B1, LRFN5, TLCD3B, PRRG4, PTK2, NSMCE2, P2RY8, COMMD1, EIF1AD, MARCHF6,
SRSF6, CEP78, KIAA1586, GMPR, RNF123, BAALC, TMEM273, HPDL, CLGN, SH3BGR, COA1, TMT1B, PIK3R5, RBFOX2, UBE2D4, MTCH2, CHPF2, ZNF816, ZNF343, FADS3, AKAIN1, PRR5-ARHGAP8, H2BC5, RSF1, LOC391322,
HSPA14, SERPINE1, CACNA2D1, SAMD1, H2BC26, ZFP14, ZBTB1, CDPF1, FAM161A, ZNF23, GPRC5C, ZMAT1, SENP1, LOC100652768, NGLY1, PSME3, ANAPC11, MOCS3, NAA80, TRIM21, DPP7, LOC441242, FBXO17, RBM34, ATP5MK,
CLHC1, GABRQ, LOC100272217, RBM24, MIR1286, ACOT9, HLCS, MIR570, SLC19A3, SNHG9, COX6A2, SYT11, CMTM2, AARD, ANKRD16, CFAP53, CASS4, WRAP73, URGCP, ALG10B, PYROXD1, SNORD45C, LIMA1, LOC100129361, SAXO6,
TMEM203, RANGRF, SRR, NFS1, BTBD9, DCAKD, C9orf163, NUSAP1, SMARCA1, LOC155060, ARPC4, GKAP1, NRN1L, NPHP1, RAN, TOMM6, PLIN5, LTV1, MIR4482, GREM2, ELL3, UBL7, ZNF786, ABL1, ADGB,
RAB29, RRP15, APOO, DRG2, TNFSF9, SLC35F4, FNDC4, NOL7, NPM2, SUPT20H, FEM1A, ENTPD5, LENG1, METTL25, GGN, RPF2, LOC645513, DMAC2L, SCPEP1, PTGS2, BNIP1, CCDC97, ADSS1, SNHG7, SHISA3,
GATB, MIR212, ZNF547, EDF1, LOC648987, PTGS1, TTBK2, MT1DP, ZNF436, TTF2, ERCC8, EIF4ENIF1, KLHL35, PDCL3, UBE2D3, AOX1, ATP6V1D, HIGD1A, C1orf174, MAU2, WHAMMP3, AFTPH, FREM3, METTL3, KLHL27,
GINS4, NPHP4, ANK3, SSR2, TLCD3A, CDK11A, FRK, ABRAXAS1, ZGPAT, ZNF876P, AP4E1, NIBAN2, SYK, KCNH3, HERC6, PIGF, MCC, ERLIN1, NUDT2, LOC642846, LHX4, PHLDA2, PGLS, MED13L, ZNF18,
MISO1, PTCH2, GAB2, SORBS3, BIRC5, ACIN1, CIMIP2C, SRD5A1, EXO5, COCH, KATNB1, GPR157, PM20D2, ATP5MC1, COL5A2, BET1, TSPAN33, MAPRE2, HSD11B2, GGH, OLIG3, TMEM260, CDC40, RPP25L, C5orf52,
B4GALT4, LGALSL, E2F7, HAP1, LRP10, WDR81, CFAP161, ZNF195, TSPYL3, OSBPL2, ITPR3, VEGFB, WDR90, PRDM16, ATP5MC2, RAMAC, CMAHP, BATF3, LAMTOR2, EXOC3, DHFR, CD2AP, LOC646626, LINC00336, SLC4A4,
SLC15A1, LRRC36, SPHKAP, IFT27, SLC13A5, LOC285074, CPNE8, APOBEC3G, CYP24A1, NUDCD2, NSMCE3, ADAR, AASDHPPT, NENF, PALM2AKAP2, SARM1, CUL4A, PAN3, ZMYM5, LOC100294362, SLC6A20, ZMPSTE24, B4GALNT2, UGGT1, SMARCB1,
ANKS3, BST1, CREM, AQP5, DNAJB9, TMIE, PCDHGB1, COL15A1, MARK4, ZNF695, CACNG2, ATG3, LOC154761, ZNF22-AS1, SEC61B, MRPL1, FBXL20, FBXW8, ADAMTS14, GYG2, FHIP1B, H2BC8, GALNT9, UBR1, SETD6,
MIR377, KIF24, ZNF781, UBE4A, LOC100132146, VPS26A, SYPL2, MYL12B, GARNL3, PARPBP, CLEC2L, LRRC34, ZNF764, ZNF367, MLF1, CYP2S1, DPH6, RPL23AP82, MED11, RPS21, HOXB7, CREBRF, CHRDL2, USF1, LOC100130992,
TMEM131, NANS, SPRY3, ATAD2, HSD11B1L, ST8SIA2, SCLT1, FAM53A, TMEM91, LHFPL1, MIR3649, PHKA2, PDZD7, CASP8, DNAH8, GXYLT1, C1orf220, RPS14, RCOR3, URB1-DT, COG1, OSGEPL1, EFHC1, AHCTF1, GJB2,
TBXA2R, GPS1, WWC2, NME7, CTNS, BOLA3-DT, N4BP2L2, PTER, SYBU, LOC375196, SCGB2B2, MIA3, H2BP1, NEK10, STAC, TXNRD1, PDSS2, ZMYND12, PAK1IP1, PRSS30P, NAPRT, PEF1, POMZP3, CLMP, TVP23B,
POLA2, SELENOM, ZNF239, FHIT, WDFY3, LRRCC1, CXCL6, NAP1L1, ZNF257, DDX50, MDH2, SLC35B1, EPG5, YTHDF3, NKX6-1, MTFR1L, MRPS30, PNPLA7, DAPL1, CDKN3, DCTN5, CRYBG1, THUMPD3, ZCRB1, TSHZ3,
PGM5, TRIM2, ENAH, PEAK3, ARB2A, GIN1, THBS1, SDHAF2, TRAM1L1, UBXN7, INSYN2A, HOTAIRM1, NDUFV3, C1GALT1C1, PPP1R3G, TOMM22, GNAI3, TMEM129, GLDC, NAIF1, DPM3, HCN2, SPTY2D1, NDUFB2, SIRT6,
TEX30, TSSK3, ARHGAP4, MANBAL, CENPBD1P, DCUN1D5, NEURL3, KCTD10, PEX13, ERICH6, ATL3, SAMD4A, OSM, MCTS2, H2AC16, SELENOS, ENPP5, PLK5, NOA1, MAX, NAP1L6P, PIGZ, TEKT2, DMAC2, MMS19,
PRKCSH, DYNLT3, EEF2, TEAD3, EPHB2, SLC25A29, SEC63, IMMP2L, ASPHD2, ZNF687, CPAP, NIF3L1, INTS8, KIZ, CDK11B, CFAP221, GNPDA2, TMEM127, ZNF24, ZNF576, RIBC2, ASH2L, MSL3B, CABCOCO1, COL4A6,
DDX11L2, RIMKLA, WDR25, GPR137C, NIPBL, NNAT, PRPF6, DRC1, LNP1, GPR139, MRPS10, PYROXD2, ING5, DCAF1, CLXN, CLDN12, MRPL14, HNRNPA1P10, IMPACT, MT2A, MEDAG, ARHGEF16, IKZF5, RPL21P28, PMAIP1,
RNF121, ZNF544, MIB1, STK3, ZBED5, DNAH11, KDM4D, SPAST, RAC3, D2HGDH, NXPE3, MPPE1, DUS2, MIR3150A, ZSCAN21, ATG12, PGM2L1, ZNF143, AKAP10, CDH6, MRPL55, CDIN1, SPMIP4, FANCA, NUBPL,
TCTN1, CPQ, SEC14L1, IDUA, TRABD, KDELR3, SLC7A4, ZSWIM4, ZDHHC12, H2AC14, TRIM17, CCDC150, ODF2, RETSAT, EIF2S3, ZNF875, RALA, LOC728613, ATP6AP2, KIAA1614, POLR1H, ACE, TASP1, ZNF765, CNOT3,
FAHD2A, CYREN, SUGT1P1, ACP7, TMX2-CTNND1, KCNK13, HABP4, CCNQ, SLC16A13, SERPINE2, EXOC1, ZBED8L, RPGR, ACADS, MAGI2, FAM111B, ZNF615, CPT2, ACOX3, PSMC5, RAET1L, RABGGTA, TRPC4, COL25A1, GNS,
CDC20B, EPC2, GAS1, ORMDL3, ZNF286A, WNK3, AP1S3, CFAP251, TMEM158, MSRB3, GOLGA3, DDX47, ZNF213, ALPK1, ISOC2, ETV5, FBXO27, TACSTD2, TFAM, THUMPD2, DUSP23, JPX, ZNF235, TACO1, RFNG,
DDX60L, CTNNA1, SNORA16A, CLIP2, PIGU, CYB561, PRKCQ, MYO1F, F5, OSBPL1A, MRPS18A, PRDM2, EIF2AK2, BCAS4, ACOT4, SLC16A9, ALG2, PWP1, CMPK2, EEF1A1, RPS23, SLC26A6, LINC00471, AOPEP, DDX46,
SLC9D1, TMEM171, SEMA3F, SURF1, LPAR2, BCHE, CACNA1G, ZNG1C, KBTBD2, CHRNB4, CHAC1, FMO4, HS3ST2, CEP112, NOP2, THADA, POLR1C, SNX6, GPR161, H2BC12, BCL3, ATF6, BTN3A2, TOP6BL, HS2ST1,
FBXW2, DNA2, ST20-MTHFS, FAM13A, ZNF830, SPAG5-AS1, SF3B2, TTC21B, STEAP1, NKX2-8, MRPL3, C4orf33, NDUFA13, BICD2, INTS4P1, ALDH1L1, BEST1, HMGA1P7, RAB1B, LRP3, PLAU, ROM1, GAK, KATNBL1, ACAN,
ZNF385A, ISYNA1, HDAC3, OSMR, PWWP2A, VIPR2, CHD6, NT5C1A, PSMB7, KLC4, FANCD2, FPGT-TNNI3K, UBA1, HAGH, NAGPA, MCTP1, ARMH4, RITA1, NDUFAF8, SNORD139, GANC, ZNF45, KMT5C, ZP3, CABYR,
MIEN1, TBC1D17, RDH13, LENG8, TRAPPC4, FOXL1, DBF4B, DCBLD1, QARS, FBXO38, LOC100128531, NDC1, BCAT2, SLFN12, LCMT1, CEP104, LOC100506469, SLC36A4, ALG10, PEX11G, RXYLT1, KCTD17, DYDC1, FAM204A, CRYL1,
ERAL1, PPP1R26, SUPT16H, ANKRA2, TRAF2, PDHB, MIR330, HAUS5, TOMM40, DZIP1L, TFIP11, HCFC2, ITSN1, NSDHL, NAA50, IFI27L2, GUSBP5, RTRAF, NIPAL1, SCRT1, SLC25A33, ZNF808, ZNF883, FSAF1, NIFK,
PRKACA, UGGT2, TTC39B, CAPN15, TSR3, SOWAHB, TUBA1B, PTPDC1, BAIAP2L1, RIC1, MRPL24, CAD, SMOC2, DNAL1, MAN1B1, ZC3H7A, RRP1B, KLF10, ZFTA, ZNF678, OFD1, APOL1, KY, LPP, CKS2,
HELZ, COQ7, ABHD14A-ACY1, ALAS1, GUCY2EP, RSPH14, SEC22A, FERRY3, ALDH3A1, KRABD3, EXOC2, OVCA2, TRAF3IP2-AS1, C10orf67, AGBL3, ZRSR2, MRPL58, PPP2R5E, TARS1, MXD3, VPS8, PILRB, EZH2, USP2, ACTC1,
MIR1282, KIF3B, SENP2, NRG1, MIR486-1, TBC1D8B, WASL, CFAP43, PPIB, POLE4, SPTLC2, SCN9A, ZNF181, MIR648, PEAR1, ABHD17C, AP1B1, C11orf71, BTBD17, ZNF627, LOC100287015, C22orf23, OIP5, DHX30, TRMT2B,
TEDC2, SGO2, MAGEL2, IGFBP6, MAP2K7, TTLL13, HACD4, NEK2, GPR63, DEPP1, COPB2, RPA2, HTR5A, H2AC20, LOC100507462, DYNLT2, PLRG1, CAMSAP1, RABEP2, IFT54, AGMAT, THOC5, DYNLRB2, UROD, NOC4L,
CDKN2B, ALKBH6, CH25H, ADCY6, ZNG1A, TRAF6, CUTC, RSL1D1, PDCD2L, MTMR10, XYLT2, TKFC, HERC2P2, SLC9B1, HACE1, TMEM117, RAB6C, NALF1, RND2, PET117, IRAK4, TEX22, MACROD2, INAFM1, RFC3,
MTUS1, CWC27, PRDX4, SNRPD2, DDX51, COG7, MRPL4, MAP3K4, DYNLRB1, ARRDC4, VPS50, STX4, C6orf52, NOL8, TUBA1C, SUMO3, MBNL3, ZMAT2, DIPK1A, LOC729506, PRKCZ, GID4, EGFR, ZNF837, E2F1,
COMMD9, CDC26, DLGAP5, EAF2, UQCR11, BSPRY, ECI1, TDG, ZFP3, LPCAT3, MARVELD2, UBAP1, MSRA, PSMB2, DTYMK, ZXDB, OGG1, NUS1, TAAR6, AZIN1, EIF6, ST7-AS1, MCM3AP, ZSWIM2, SYNJ2BP-COX16,
CYP46A1, TRIAP1, HCFC1, SHOX, PIGX, ZC3HC1, C17orf75, CPLANE2, SPATA33, AMMECR1L, CYCS, HMMR, NDUFAF6, TMEM204, CNPY1, RNF213, HCCAT5, ATAD3B, CFAP20DC, RFXANK, ZNF292, ZNF106, RABL3, NRDE2, FIGNL1,
LOXL4, SERF2, DPM1, ALDOA, NSMCE4A, LOC728084, CCRL2, XPOT, BRD7, TMED2, FLYWCH2, MIR4707, RAVER1, EFHC2, ZZZ3, SDSL, NEUROG3, ZSCAN1, ATRAID, CC2D2A, PTDSS2, RIDA, NR4A3, FILIP1, LOC440461,
COQ4, KLC1, USP10, DCAF4, BMERB1, TMPRSS5, ZNF346, WIPI1, CLDN3, RBM38, HAR1B, MYCBPAP, GSTM5, TEFM, ERCC6, COPE, CSTF1, ZNF493, CIART, C12orf43, IMPA1, STK36, ADI1, ANAPC13, DOCK8-AS1,
PRCP, VRK1, CD274, CCNF, CIAPIN1, LOC643923, KCNH7, GTF3C5, GAD2, ZNF691, SLC12A8, INPP5F, AS3MT, ADARB1, ANAPC16, AP1S2, FGF7, MAN2C1, WDR53, PLEKHA7, RBM7, SNRNP200, NT5C3A, RFK, TPTE2P1,
RTCA, MPP2, ENDOV, FHIP2B, UPF3A, POLD4, ZFP69B, C12orf56, TRPT1, SS18L1, PITPNC1, SUMF2, MTM1, OXGR1, ZNF57, DISC1, PLAAT5, OLA1, AP3M2, RFWD3, DCAF11, BCL11B, ADAMTS7, PKN2, ATP6V1C2,
CIB2, LOC728752, HRH1, GPSM1, BPGM, GNG8, BNIP3, DNAJC24, SLC75A1, COPRS, NUP160, RIPPLY3, EFS, CCT6A2P, ITPA, NGDN, ACAT2, PLK4, RASL10B, MAK16, FAM220A, TRAPPC2, AIG1, BRD8, APOBEC3D,
ZNF527, DHRS4L1, CTR9, PGAM5, CRIP3, TMEM177, LINC00486, POR, SMG7, BCKDK, APOC1P1, SCUBE3, VPS35, ZNF252P, IGFBPL1, DZANK1, LRRC55, ENO4, ZIC1, IPPK, SRPRA, PMS1, SCNN1B, LPCAT4, SFSWAP,
UBE2Q2P1, SRSF11, ZNF823, TSC22D3, INTS14, NKX6-2, MINDY4, SLFN13, METTL26, PSMG1, MDFI, GPR135, FBH1, TMEM14C, FZD6, H2BC14, TRIP6, DEF8, INSYN1, GJB3, KCTD19, PKHD1L1, PPIC, BCL2L11, TMEM54,
CCDC180, MMS22L, NEUROD4, ARL2, NDUFB6, ZNF623, IL6, TRAIP, PPP2R3B, ZNF585B, CA3, MAVS, ZNF44, ASB13, LMF2, PSMD7, LOC100132356, MIR193A, CLUL1, DOCK9, ZNF232, LINC00467, CPEB3, DBT, KLHL36,
TMEM167A, IL7, TWNK, IREB2, HEATR5A, ZNF93, CFAP144, TXN2, ADAMTS16, NOVA2, TUFM, ERMARD, CHCHD5, COLCA1, TBC1D16, TXNRD3, BORCS7-ASMT, RGPD5, LLPH, ELAVL1, LOC554223, PAAF1, GTF3C6, TMEM134, TSPAN6,
OBI1, DEMA1, CCDC121, LOC554206, ZNF564, ZNF32, FAM124B, RLBP1, PNO1, SLC25A16, KIAA0513, FASN, POLQ, ZBED3, MAT2A, NACC1, SMPD1, BEAN1, GRPEL2, NOLC1, ZNF696, TLR3, NDUFA9, SMCO4, DLG5,
WAC, TMPPE, MRNIP, CEP295, TP53TG5, STT3A, ERICH6B, RFC4, FDXR, ZNF296, NUP133, MIR589, NUDT15, MIR155HG, PLA2R1, GALNT4, GMFB, CROT, PWP2, FAM163A, NDE1, CAMTA1, THAP10, PMS2P3, EFCAB10,
PTPRJ, INMT, METTL23, LRRC3, B3GNT9, SUGT1P3, TMEM192, KCNG1, DPY19L2, METTL2A, CFAP47, TMEM221, EIF3G, DFFB, N4BP3, SMARCC2, SMIM8, SLC66A3, CCDC137, OTX1, ZNF542P, LINC01549, SCIN, SAR1B, SHC2,
LRRFIP1, DCUN1D3, USP35, PALS2, DET1, TADA3, HILPDA, CENATAC, TTC28-AS1, CD2BP2, SASH3, HDHD3, MITD1, SHC4, SLC29A1, UQCRB, TMEM25, FRMD3, NPHP3-AS1, SNORD12B, ZNF496, FAM149B1, DNAH14, AIRE, NPM3,
TMA16, KMO, NFE2, NUP50, EGFEM1P, USP4, NDST4, ZDHHC22, HS3ST3A1, NTN4, CHRNA5, MDGA2, DDX42, EFCAB13, SMIM26, ZNF480, MYOF, FZD8, HDAC1, CENPU, ASH1L, AKR7A2, SLC9A2, CETN2, PHKA1,
AKAP8, NPY4R, C3orf52, SNORA44, FHAD1, TMEM272, GINS2, MTMR9, C5orf34, PNMA8A, ARFGAP1, ASF1A, LOC100507250, GRWD1, NME9, NDUFV1, SYF2, PTCD3, VTRNA1-1, SLC25A42, TUBGCP4, ZFP62, PAK6-AS1, HELQ, CLBA1,
RECQL4, RPS5, IPO7, TMEM267, EEFSEC, TIMCC, UACA, RAB3C, PAICS, MYO19, LRTOMT, SYMPK, TCOF1, PGBD5, EEF1AKMT3, PXMP4, TLK2, GK5, CYB561A3, DPP3, TGFB1I1, DGKQ, PSMD10, OAF, EPHA8,
MOB1B, MX2, ARIH2OS, AFG1L, ASPSCR1, ZNF573, ABITRAM, CCDC149, PPP4R3B, CSF2RB, SENP5, CCDC34, PLCH1, SCN4B, TDP2, CLN6, PACRGL, ACTR2, KCNQ4, INPP5K, STAG3L4, CCDC124, POLR2J3, GLE1, TSPAN4,
ZNF628, TMC5, LIMD2, PRKDC, SEL1L, TMEM43, M6PR, TCEAL5, HBM, ECE2, CR1L, PARD6A, FAHD2B, PGBD4, LOC148709, SPSB3, DDX60, ANKRD31, TBC1D1, CFAP57, ENSA, RNF180, RUBCN, MIR3150B, RNF135,
AJUBA, UTP15, CFAP263, MRPL32, ARL2-SNX15, ATP6AP1, CHLSN, TMEM97, EID3, TMEM35B, TM9SF1, HARS2, DIRAS1, DAW1, ANKRD34B, NAB1, ZNF563, BOLA3, DLL3, IL10RB, CDC25C, NAA60, PSMA5, BCCIP, PSD3,
RPL15, KHK, MUTYH, ZC2HC1C, FAM47E-STBD1, RAB35, CBX2, AGGF1, ZNF197, NHLRC1, PTMS, ARPIN-AP3S2, SOSTDC1, CCNDBP1, ADAM19, UNC93B1, VEZT, MIR425, ACY1, TTPA, FN1, RNMT, ESRP1, SZT2, MREG,
EEIG2, TJAP1, SKAP2, TLE2, DOCK7, TCEAL6, SV2C, DDX21, FASTKD1, RARG, GAR1, NSRP1, PCID2, RBBP8, CHMP4C, G6PD, PDK1, FBXL12, APOM, PFKM, ZBTB21, PSMD5, MCCC1, NTAQ1, NKIRAS1,
UBE2G2, PSMC3IP, ZMYND19, EXOSC4, SAP30L, TMEM216, C3orf62, FMN1, HOXA4, MMGT1, TCF7, NECAB3, PKP2, TMEM132C, CDR2, PPM1F, COL26A1, MPV17, RPS6KA3, NEU3, FAM76A, IBA57, C19orf48P, CCDC178, TWIST2,
SMPD4, NKX1-2, SUPT6H, TRAPPC2B, TMEM126A, ZC3H13, C8orf58, PFN4, PCSK4, SNX16, ORAI2, PHF7, DDO, STEAP3, SLC16A10, ULBP3, NDUFA8, SLFN11, UTP14A, EED, CEP83, IGSF9, ATXN7L1, FBXO25, PLAG1,
ACTL6B, CCDC92, MYD88, SH3RF3, PPP1R42, CAST, RAB24, LOC100128398, ZNF345, MRE11, RAMP2, ERN1, MIR4508, ZNF295-AS1, AKIRIN1, XPC, TTC12, PSME1, NBR2, MME, LOC100631378, ZNF879
